Organism: Homo sapiens
Source: miEAA, NPInter mature

microRNAs (1):
- hsa-miR-106a-3p

microRNA set: FAM87B
